Curated Gene Ontology annotations of one organism
Evidence codes: ISS sequence or structural similarity

nucleus (cellular component, GO:0005634)
- laeA (Protein-methionine methyltransferase laeA): located in, ISS

Organism: Cytospora mali
